congenital muscular dystrophy-dystroglycanopathy type A6
Danio rerio, Alliance of Genome Resources disease annotations

A congenital muscular dystrophy-dystroglycanopathy type A that has material basis in homozygous or compound heterozygous mutation in LARGE on 22q12.3.

Identifier: DOID:0111242
Synonyms: congenital muscular dystrophy-dystroglycanopathy with brain and eye anomalies type A6; MDDGA6; muscular dystrophy-dystroglycanopathy (congenital with brain and eye anomalies), type A, 6; Walker-Warburg syndrome or muscle-eye-brain disease, LARGE-related
Parent terms: is a congenital muscular dystrophy-dystroglycanopathy type A
Evidence codes: IEA electronic annotation

Associated genes (1):
- large1 (LARGE xylosyl- and glucuronyltransferase 1): implicated via orthology, IEA based on LARGE1 (Hsa)
